# CBX2 (chromobox 2)

Organism: Homo sapiens
Source: ChEA3 tissue library, lymphatic
Content: genes co-expressed with the factor in samples of this tissue

Co-expressed genes (300):
NAT14, UHRF1, LETM1, NSD2, LMNB1, CD1B, CALN1, FOXO6, NONO, CCL25, ST8SIA2, FOXN1, SLC7A3, GAL3ST4, CD1E, DEFA6, SMPD3, TERT, PSMB11, PTCRA, RAG2, CDC25A, FAM163A, EPX, PAX1,
TOP2A, CD1A, SSTR3, SOX4, STMN1, TBATA, SLC46A2, PTK7, TUBB, AGTR2, RAG1, KDM1A, INCENP, ELOVL4, CIB2, MTA3, GRAP2, JPH1, TPX2, ABCD3, TMPO, TCF12, STOX1, IRS4, PLEK2,
CKAP5, DLGAP5, PRKCG, ASCL1, NCAPD2, LMNB2, PAFAH2, TRBV4-3, PITPNM2, GJB6, LIN28B, DHFR, SMC4, KIF14, NCAPG, PRSS16, MOB1B, CCR9, BUB1B, ZNF496, MKI67, RAB42, SEPHS1, EPHB6, NREP,
ACTG1, ADA, RMND5A, CYP26B1, CD8B, PNMA8A, KRT19P1, HES3, DMRT2, SMARCA4, PRPF19, COPG2, CDT1, GRSF1, HDGF, ARHGAP19, NLGN4X, GPC2, UGT3A2, KIF20A, ASPM, MAP1A, DHX9, PABPC4L, CAND1,
E2F2, CFC1, SH2D7, NKAIN4, ALYREF, TRBV12-4, HSPA8P20, CHRNA3, EMILIN3, RTL10, NUCB2, IL36A, PEX5, FATE1, HDAC7, CENPE, DDR1, OLFM3, TTK, CAPN11, TFDP2, ADORA2A, SSRP1, NUDT21, BUB1,
LEF1, FOXM1, PTP4A2, NXPH2, SMC2, RBM15B, BHLHE23, AC104389.2, DNA2, TMEM72, KIF15, UBFD1, AXIN2, CYP2U1, SLIT1, USP22, RP1-37N7.5, PSIP1, TYMS, COL17A1, KIAA1549, ZNF367, E2F7, XRCC5, MYB,
SRY, MAPK4, OR10T2, LBR, SRSF1, C11orf16, SMARCAD1, HIRA, SAMD1, IL17REL, GAPDHP37, TRBV12-5, SYNCRIP, TRIM28, KNL1, ARHGAP42, TOPBP1, CENPF, NUDT11, FAM171A2, SET, MCM7, CAPRIN1, SMARCD1, PAICS,
COL27A1, CLEC2L, PPP1R1C, USP5, RAD21, TFAM, RRM1, GSE1, ZFP91, NPM1, SLC29A1, TSHR, CCNA2, EIF4H, DCC, CAPSL, SERBP1, CTCF, GALNT7, OSBPL5, SPC24, DEPDC1, USP1, KRT5, CD8B2,
CALM3, CHD4, FANCI, FBXL12, DEFA8P, PTGDR2, TOP2B, TBC1D19, HDAC2, PLCL1, TRBV12-3, ARHGAP11A, LSM14B, ATAD2, SHISA7, CEP70, CCT2, PSMD3, RP11-424C20.2, TENM1, NUCKS1, MATR3, IKZF2, PTMA, STK32B,
MCM2, SCAI, PLK4, RP11-12A20.4, CHAF1A, ARPP21, CEP128, KRT31, EEF2, IGF2BP1, PRC1, GLI2, KRT32, MTREX, SGO2, CHRM2, KPNB1, RCC2, CLEC1A, TRBC2, SLC17A8, S100A14, ZBED2, CD3G, OR7E122P,
NPPC, BCL9, UBA2, NUP205, SKA3, FLNB, PTPRD, CCNB2, H2AX, GPR31, NPTX1, HJURP, MNS1, SATB1, SH3TC1, FOXD4L3, ELAVL1, HNRNPA1, RAD23B, HMGA1, EFNB3, GABRA1, ILF2, TRBV4-1, DNTT,
IMPDH2, PHF20L1, SH3GL3, TCF7, ANLN, MRPS27, RP11-872D17.8, TRBV9, CEP55, LRRC14B, DHX15, TRBV5-7, HMGN2, XPO1, AJUBA, DDB1, SFPQ, SPINDOC, PSMD2, SPDL1, NINL, CCT5, SENP3, BCL11B, ZNF730
